EDAR (Homo sapiens): relations recorded in MSigDB transcription factor motif sets

EDAR has its expression controlled by FOXO4; LEF1; NFE2L1; TCF3; ZNF384.